# Ppara (peroxisome proliferator activated receptor alpha)

Organism: Mus musculus
Source: TransmiR v3, literature

Activated microRNAs (2):
- mmu-mir-193b: feedback loop; PMID 21743466
- mmu-mir-365: PMID 21743466

Repressed microRNAs (2):
- mmu-mir-208b: PMID 23676496
- mmu-mir-499: PMID 23676496
